CFHR5 (Homo sapiens): relations recorded in MSigDB transcription factor motif sets

CFHR5 has its expression controlled by HNF1A; HNF4A; LEF1.